GO0006353 dna dependent transcription termination
Homo sapiens, miEAA, miRWalk GO mature

microRNAs (9):
- hsa-miR-183-5p
- hsa-miR-16-5p
- hsa-miR-215-5p
- hsa-miR-192-5p
- hsa-miR-26b-5p
- hsa-miR-186-5p
- hsa-miR-155-5p
- hsa-miR-760
- hsa-miR-9-5p
